Organism: Homo sapiens
Source: Harmonizome dataset CCLE Cell Line Gene CNV Profiles
Set type: cell line
Association: gene-cell line associations by copy number variation of gene across cell lines
Measurement: copy number variation by microarray

High copy number (879):
TARP, OR11H1, CENPK, PPWD1, RGS7BP, RNF180, SREK1, KGD4, SREK1IP1, TRAPPC13, TRIM23, HTR1A, LOC100303749, NKAIN2, SHISAL2B, OPRM1, PIK3R1, SLC30A5, CENPH, CCNB1, LIN28B-AS1, TMEM242, SCAF8, SGTB, CCDC125,
TAF9, RAD17, LRRC70, DIMT1, HACE1, IPCEF1, AFDN-DT, CWC27, LINC00602, LINC00473, TBXT, C6orf118, RPS6KA2-IT1, MIR1913, PDE10A, CLDN20, SOD2, CNKSR3, CD180, CDK7, LINC01558, WTAP, SFT2D1, PRR18, LOC100289495,
MPC1, POPDC1-AS1, POPDC3, TFB1M, POPDC1, ADAMTS6, NLN, GTF2H5, AMD1, DACT2, ARRDC3-AS1, ARRDC3, SLF1, SERAC1, ZNF366, IPO11, MBLAC2, POLR3G, LYSMD3, METTL24, MIR3939, RNASET2, CEP43, KIF2A, SCML4,
SNX3, SYNJ2-IT1, MARVELD2, DDO, PREP, CD164, CCDC162P, ARMC2, SESN1, CEP57L1, ERBIN, BDP1, SIM1, MIR3692, GPR6, SNORA20, MRPL18, TCP1, SNORA29, TAGAP, RSPH3, MIR4803, DYNLT1, MAP1B, LOC100129518,
ACAT2, PTCD2, MRPS27, LINC00222, LIN28B, OSTCP1, MIR3918, NOX3, THBS2, CETN3, SMOC2, GTF3C6, RPF2, GSTM2P1, CDC40, WASF1, CCR6, GPR31, POU5F2, MIR2277, CDK19, LINC02901, NR2F1, NR2F1-AS1, SLC22A2,
LPAL2, SNX9, SLC22A3, TULP4, PMCHL2, SLC22A16, MAS1, MTRES1, EZR, AIRN, IGF2R, LOC729603, MROCKI, MARCKS, SLC22A1, NR2E1, SYNJ2, SMIM15, MIR4466, PPIL6, SMPD2, MICAL1, ZBTB24, MCCC2, KCNK2,
PNLDC1, RFESD, GPR150, ERCC8, FAM81B, FOXO3, FNDC1, MIR3660, HDAC2, SYTL3, MIR9-2, TMEM161B-DT, CCNH, MIR4280, TMEM161B, RASA1, CRYBG1, HS3ST5, COX7C, SNORD138, LINC01554, SPATA9, RHOBTB3, GLRX, TTLL2,
AFG1L, UNC93A, PLG, ELL2, LINC00242, C6orf120, PHF10, DYNLT2, LINC00574, ERMARD, WDR27, SLC16A10, ERAP2, CAST, ERAP1, RFPL4B, CAHM, DKFZp451B082, PACRG-AS1, TCP10L2, SOBP, ZBED3, AGGF1, SNORA47, CRHBP,
TENT2, LIX1, RIOK2, CMYA5, ATG5, PRDM1, ENC1, PDSS2, LNPEP, SEC63, OSTM1, PCSK1, OR4F4, ARID1B, HTR1B, TBX18, KIAA0825, SLC60A2, ARSK, RGMB-AS1, RIPPLY2, CEP162, SCARNA18, MIR3977, FIG4,
TMEM167A, MRAP2, XRCC4, LINC03122, QRSL1, TCP10L3, RTN4IP1, SNHG5, SNORD50B, SNORD50A, TBP, PDCD2, PSMB1, MIR9-2HG, SYNCRIP, TIAM2, LOC154449, DLL1, MIR4644, CARTPT, SNX14, QKI, MIR4804, PRSS35, TNPO1,
S100Z, NCRUPAR, F2R, MIR583, JMY, HOMER1, F2RL2, OTP, TBCA, ZBED3-AS1, MTX3, THBS4, SCAMP1, PART1, LHFPL2, REV3L, BEND3, HAPLN1, LOC100422737, NSA2, GFM2, FAM120B, BTF3, FOXD1, VCAN,
ACOT12, MCTP1, AK9, RPS23, SKIC3, RGMB, MEF2C, CYB5R4, TENT5A, NBPF22P, TRAF3IP2, TRAF3IP2-AS1, LOC100289230, CHD1, WDR41, ADGRV1, PDE8B, SNORA14B, GRIK2, TOMM20, MAP3K4, FRMD1, HGC6.3, FAM174A, FAM229B,
CCN6, TUBE1, LAMA4, NT5E, ZCCHC9, FAM151B, ANKRD34B, ZFYVE16, AGPAT4-IT1, RWDD2A, ELOVL7, PGM3, SERINC5, LOC644936, CRSP8P, SNAP91, AGPAT4, F2RL1, AFDN, DOP1A, UBE3D, GCNT4, TMEM171, FAM169A, ANKRA2,
UTP15, ME1, LOC100133050, TMEM174, ATG10, BHMT, MIR5003, BHMT2, TMEM181, PACRG, POLK, POC5, ZSWIM6, ST8SIA4, ATP6AP1L, LINC02880, KIF25, GIN1, PPIP5K2, IRAK1BP1, HMGN3-AS1, SLCO4C1, SLCO6A1, DEPDC1B, RASGRF2,
MTRNR2L2, DHFR, IBTK, NUDT12, AP3B1, ARSB, DMGDH, ELOVL4, TTK, EDIL3, POTEG, FYN, ARB2A, SH3BGRL2, NDUFAF2, L3MBTL3, ANKRD31, ARHGEF28, PHIP, HMGN3, MLN, LEMD2, TAAR3P, TAAR2, TAAR1,
MSH3, LINC01016, IP6K3, TMEM200A, LCA5, OR11H2, FCHO2, BAK1, LINC00336, GGNBP1, TPBG, ZBTB9, CUTA, MIR5004, PHF1, SYNGAP1, MACIR, TMEM244, PAM, SAMD3, ASCC3, C6orf58, KIFC1, SSBP2, TAAR5,
UQCC2, HMGCR, SPZ1, LOC285847, CLPSL2, ARMC12, MIR5690, LHFPL5, LINC01621, ETV7, COL12A1, HEXB, ARHGAP18, MAST4, SH3GL2, MTCL3, KIAA0408, OR4K1, OR4K5, OR4M1, OR4Q3, THEMIS, OR4K2, OR4N2, RNF217-AS1,
AKAP7, RGL2, B3GALT4, DAXX, TAPBP, PFDN6, WDR46, RPS18, ZBTB22, SMLR1, SNORD100, RPS12, SLC18B1, SNORA33, SNORD101, STX7, VNN3P, VNN2, TAAR6, TAAR8, VNN1, TAAR9, CKMT2, CKMT2-AS1, EPB41L2,
HDDC2, SRPK1, SLC26A8, BRPF3, PXT1, KCTD20, PNPLA1, MAPK13, MAPK14, HSF2, SERINC1, ITPR3, MIER3, ARG1, RSPO3, SETD9, CENPW, BCKDHB, RXRB, COL11A2, DDX4, VPS52, MIR219A1, SLC39A7, HCG25,
RING1, HSD17B8, LAMA2, RNF146, ECHDC1, CLVS2, CERT1, LINC01013, IYD, FANCE, RPL10A, RNF217, CCN2, CTAGE9, MED23, OR2A4, ENPP3, SMPDL3A, FABP7, TRDN, IQGAP2, BNIP5, TPD52L1, STK38, IL6ST,
COX7A2, LOC100506804, CDC50A, PTPRK, TCF21, LINC01312, ACTBL2, HEY2, TULP1, PPP1R14C, TEAD3, TCP11, DEF6, LOC643623, LINC00326, RPS6KA2, PPARD, ENPP1, NHSL1-AS1, LOC100507462, CCDC28A, REPS1, ABRACL, TBPL1, OLIG3,
HECA, SLC38A9, TSSK1B, MYO6, MIR3925, SRSF3, YTHDC2, ESM1, IL31RA, GZMA, SENP6, EPM2A, FBXO30, LOC100507557, SHPRH, MIR3145, HEBP2, NHSL1, SNRPC, TAF11, LMBRD1, TRMT11, CITED2, LOC645434, SLC2A12,
COL9A1, ULBP2, ULBP1, RAET1K, RAET1E, RAET1E-AS1, RAET1G, RAET1L, ULBP3, ZNF76, MAP3K1, LOC100132735, ANKRD55, PKIB, SCUBE3, SLC35D3, NHEG1, IL20RA, MYCT1, VIP, C5orf24, CAMLG, DDX46, MIR3662, ECT2L,
GPBP1, CPNE4, TSLP, RAB32, KATNA1, ZC3H12D, PPIL4, SUMO4, MIR1275, CATSPER3, CDKN1A, PBOV1, ARFGEF3, TXNDC15, MIR4461, PCBD2, GZMK, GPX8, MIR449B, MIR449C, CDC20B, MIR449A, PITX1, SPDEF, GRM4,
SMAD5-AS1, ZBTB2, LOC340074, SLC25A48, IL9, ILRUN, IL22RA2, MACROH2A1, IFNGR1, ALDH8A1, TXLNB, HMGA1P7, FILIP1, ACSL6, LINC01010, EPB41L4A-AS2, SEC24A, IL3, CSF2, LRP11, P4HA2, COL19A1, KCNN2, REEP5, STARD4,
KCNQ5-AS1, MTREX, MIR1289-2, TMED7, TICAM2, TMED7-TICAM2, FEM1C, LINC01023, CCNO, MCIDAS, FSTL4, SRP19, NUP43, DCPH1, RGS17, MTRF1L, FBXO5, MIR5687, RNF138P1, PLPP1, FER, MOXD1, ANKS1A, SLC25A46, MINAR2,
IMPG1, RAB44, PACSIN1, FAM135A, RPS10, LOC389332, ADAT2, DHX29, MTHFD1L, RIMS1, SMIM29, HMGA1, NEUROG1, CXCL14, AKAP12, BLTP3A, VTRNA2-1, SDHAF4, TGFBI, MIR3936HG, LINC02900, MIR3936, PDLIM4, SLC22A4, NREP-AS1,
EPB41L4A-AS1, SNORA13, PDE7B, TIFAB, DCANP1, FNIP1, HSD17B4, LOC100128176, RAPGEF6, SGK1, TAB2, OGFRL1, HSPA4, MIR3668, UBE2B, PCMT1, CDKL3, UST, RMND1, MIR3661, LECT2, BCLAF1, MTFR2, ADAMTS19, SYNE1,
DCP2, LOC153910, HIVEP2, CCDC112, PGGT1B, MIR4633, GINM1, PEX3, MIR4460, PPIL1, C6orf89, ISOC1, FUCA2, DTWD2, IL4, SEPTIN8, CCNI2, IL13, PERP, KIF3A, PI16, TNFAIP3, LOC100130476, CPNE5, SKP1,
C5orf15, VDAC1, RPS10-NUDT3, NUDT3, PPP2CA, TMEM232, SMAD5, KATNBL1P6, LOC285740, SLC22A5, IL5, HINT3, FAM170A, STARD4-AS1, MAN2A1, LOC100289673, ADGB, KHDC1L, SMAP1, NREP, EPB41L4A, HINT1, LYRM7, EEF1A1, CDC42SE2,
SLC17A5, CD109, MIR4282, DDX43, KHDC3L, OOEP, AFF4, LEAP2, SHROOM1, UQCRQ, SOWAHA, GDF9, VTA1, ZCCHC10, MIR30C2, FKBP5, PJA2, MAP7, TNFAIP8, MTCH1, GAPT, FBXL21P, SEMA6A, ADGRG6, CCDC170,
APC, SLC27A6, TRPC7, CLPS, RAD50, TCF7, JADE2, MIR548A2, TBC1D22B, NMBR, IRF1, CARINH, CMTR1, CCDC167, GRM1, CHSY3, MIR874, CAMK4, FGD2, EYA4, MIR30A, SPOCK1, LINC01277, WDR36, STX11,
SNCAIP-AS3, MIR4465, XTBD1, STXBP5, CGAS, LGSN, KHDC1, DPPA5, ARL14EPL, HSPB3, ATG12, CDO1, PRRC1, PRR16, SLC25A51P1, LATS1, PRKN, DMXL1, PLK2, CTXN3, LINC00472, PHAX, SPMIP10, FTMT, FBXL17,
MAP3K5, SAR1B, B3GAT2, SF3B5, SRFBP1, PIM1, MYOT, NPY6RP, RNF8, HNRNPA0, LOC100505841, ZNF474, KLHL3, PPIC, HYMAI, LTV1, PLAGL1, PRDM6, ZC2HC1B, MIR4462, SNX24, SNCAIP, STXBP5-AS1, MTO1, LVRN,
LINC00992, LMNB1, C5orf63, MARCHF3, SNX18, PHACTR2, MEGF10, SAMD5, WNT8A, STMND1, FAM53C, GFRA3, FAM13B, CDC25C, PKD2L2, CLPSL1, GRAMD2B, LOX, HCG9, ALDH7A1, REEP2, SNX2, CEP120, KCNQ5, MDGA1,
TMEM217, OR52N1, GMPR, GLO1

Low copy number (640):
REEP1, STK17A, PYY, XKR9, ZNF462, BAMBI, PITPNA, SEZ6, POU6F2, MZT2B, HECTD2-AS1, LMNTD1, CCDC6, CRAMP1, PGA5, OBI1-AS1, ZNF468, TUBA3E, RAB3IP, SERPINB11, WWP2, STX8, GRK5, RAB4B-EGLN2, EGLN2,
MIA-RAB4B, SNRPA, MIA, RAB4B, TMEM91, B9D2, EXOSC5, TGFB1, BCKDHA, CYP2B7P, CEACAM8, ACTMAP, LTBP4, HLA-DPB2, LINC00857, CYP2S1, AXL, ATP1A3, ARHGEF1, B3GNT8, RPS19, CEACAM7, LYPD4, CD79A, ERICH4,
RABAC1, CYP2A13, DMAC2, DMRTC2, CEACAM4, CEACAM21, CEACAM1, PCAT19, NUMBL, ITPKC, COQ8B, HS3ST3A1, DPP6, CEACAM6, ZNF574, GRIK5, CEACAM3, HNRNPUL1, CCDC97, CEACAM5, GSK3A, CXCL17, ZNF526, ERF, CYP2G1P,
DEDD2, LOC100505622, MIR4323, LIPE, CNFN, TMEM145, POU2F2, TPTE2P3, DEFB131A, NCKAP5, CYP2B6, PRR19, PAFAH1B3, CIC, PSD3, CYP2F1, VIRMA, OR2T29, OR2G6, MEGF8, MYC, RBFOX3, OR14I1, OR2T1, OR2T33,
OR2T12, OR2M4, OR2M3, OR2M2, LYPD8, OR2T6, OR2M7, OR14C36, PGA4, PGBD2, OR2T4, SNORD92, SNORD53, WDR43, RAB11FIP5, CLIP4, PCARE, TRMT61B, SPDYA, ZNF692, ZNF672, FAM161A, CCT4, LBX2, TLX2,
LBX2-AS1, PCGF1, MTHFD2, MRPL53, TTC31, CCDC142, MOGS, WBP1, LOXL3, HTRA2, DQX1, DOK1, AUP1, INO80B-WBP1, INO80B, MIR5192, DGUOK, TET3, BOLA3-DT, MOB1A, SFXN5, SPR, EMX1, CCT7, NOTO,
PRADC1, SMYD5, FBXO41, TPRKB, C2orf78, DUSP11, ACTG2, STAMBP, NAT8B, LOC100505716, SNRNP27, SNRPG, NFU1, LOC100133920, PPP1CB, MPHOSPH10, PAIP2B, TMEM17, CLEC4F, FIGLA, MIR3124, TEX261, VAX2, ANKRD53, OR7E91P,
TGFA, DCTN1, DCTN1-AS1, C2orf81, RTKN, WDR54, CD207, TIMCC, SNORA70B, AHSA2P, MIR5000, HK2, SLC4A5, SEMA4F, M1AP, B3GNT2, BOLA3, CYP26B1, GKN2, BMP10, ZNF638, EGR4, NAT8, ALMS1, PCBP1-AS1,
PCBP1, LINC01816, C2orf42, MXD1, ASPRV1, MIR3126, PCYOX1, TIA1, CFAP36, GMCL1, RAB1A, SLC1A4, LGALSL, MIR4434, LOC339807, NAGK, PRB2, ATP6V1B1, XPO1, MIR3682, LOC100132215, OTX1, LOC1720, PLB1, DEMA1,
LOC339803, SNX17, EIF2B4, SANBR, PEX13, GTF3C2-AS1, UCN, PPM1G, IFT172, GTF3C2, SLC30A3, FTH1P3, DNAJC5G, GCKR, MPV17, ZNF513, FNDC4, TRIM54, NRBP1, KRTCAP3, EMILIN1, KHK, TCF23, PREB, OST4,
PRR30, SLC5A6, CGREF1, ABHD1, FOSL2, SPATA31H1, ATRAID, ANTXR1, GFPT1, CIMIP2C, CIB4, PPP4R3B, SNORA36C, MIR1207, LOC400958, CEP68, FBXO48, SH3BP5L, LOC644838, ETAA1, C1D, MIR217, MIR216A, MIR216B, YPEL5,
SERTAD2, MEIS1-AS3, POU5F1B, MDH1, TMSB10, PNPT1, NRBP2, PUF60, CCDC166, LINC02878, MIR4664, SACK1H, ZNF707, MAPK15, GPR75, REG3A, REG1CP, DBIL5P2, PELI1, REL-DT, PAPOLG, REL, PUS10, CENPA, MRPL33,
CCDC121, AGBL5, GPN1, TMEM214, MAPRE3, SUPT7L, SLC4A1AP, BABAM2-AS1, PRORSD1P, CASC8, AAK1, MIR4264, ANXA4, PLEK, APLF, PNO1, CNRIP1, AFTPH, MIR937, CYC1, WDR97, MAF1, SHARPIN, GPAA1, SCRIB,
MIR4778, DYSF, USP34, EPPK1, MIR661, MIR1204, SACK1A-AS1, SACK1A, MIR4663, FUNDC2P2, ERLEC1, ACTR2, ASB3, TBC1D31, GKN1, UGP2, RPL23AP32, BCL11A, SLC35F6, KCNK3, MIR4432, FBXO32, TSLIG3A, MIR558, RPS27A,
RBKS, SELENOI, CCDC88A, MIR1206, ZHX1, C8orf76, ZHX1-C8orf76, HGH1, MIR1208, DNAAF10, EFEMP1, PPP3R1, MIR1205, CLHC1, HADHB, EXOSC4, LRATD2, SPATC1, GRINA, PARP10, OPLAH, IQANK1, COMMD1, TRABD2A, LOC90784,
POLE4, EXOC6B, MROH1, EHBP1, SUCLG1, CHAC2, GPR75-ASB3, PLEC, PSME4, ARHGAP25, LCLAT1, REG1B, TOGARAM2, ALMS1P1, NTAQ1, PCAT1, GCFC2, DPYSL5, SCX, SLC52A2, CATSPERQ, FBXL6, SCRT1, MYADML, HSF1,
BOP1, MIR939, MIR1234, DGAT1, MTIF2, GAREM2, HADHA, MIR4263, ZNF34, DERL1, OR2T34, ANKRD40, THEM6, LYPD2, SLURP1, CYP11B1, DSCC1, LY6E, CYP11B2, LY6S-AS1, LY6E-DT, ADGRF3, LY6H, MEIS1, CYP2A7,
LINC00977, ZNF251, ZNF696, MAFA, GLI4, ZFP41, GSTT4, MAT2A, LOC100630918, GGCX, HAS2, HAS2-AS1, DDX12P, LRRTM1, REG3G, MIR4765, MCEE, LOC100271832, CPSF1, LINC00309, EHD3, ZNF512, DPY30, PPP1R16A, NLRC4,
YIPF4, SPAST, SLC30A6, ADCK5, GPT, OC90, DRC1, OTOF, FOXH1, KIFC2, ATAD2, LRRC14, LRRC24, SLC33A2, C8orf82, RECQL4, RPL8, ZNF517, ASAP1-IT1, FAM91A1, VPS54, LUC7L3, ARC, NKX6-2, GML,
PSCA, LOC100288181, LY6K, FANCL, KCMF1, EVA1A, TOP1MT, TMEM92, PDK2, SAMD14, GSDMD, NAPRT, MROH6, MIR4779, TGOLN2, LOC284950, VAMP8, POLR1A, CAPG, VAMP5, SH2D6, SFTPB, RNF181, C2orf68, ATOH8,
USP39, TMEM150A, GNLY, TATDN1, DNAH6, NDUFB9, DLX3, DLX4, MRPL35, UTP23, CENPO, PTRHD1, MIR3610, RAD21-AS1, RNF139, TAF2, TMEM65, LBH, PWWP2B, LINC02870, COL14A1, SLC39A4, SGCA, H1-9P, COL1A1,
PPP1R9B, MTBP, SLC35B1, FAM117A, FLJ45513, TAC4, KAT7, VPS28, ASAP1-IT2, LRRC27, LINC00861, RSAD1, ACSF2, CHAD, CACNA1G-AS1, EPN3, SPATA20, MYCBPAP, ADGRB1, KLHL38, TRIB1, MRPL27, EME1, LRRC59, DEPTOR,
PTCD3, SNORD94, CCN3, ZNF572, LINC00964, HPYR1, SQLE, ITSN2, TMEM71, RHPN1, RHPN1-AS1, SRD5A2, LOC392196, ZNF705D, ST3GAL5, ELMOD3, LOC728819, RAD21, AARD, TYW2, MRPL13, IMMP2L, PFN4, FKBP1B, TP53I3,
SF3B6, COX7A2L, TIGD5, MIR5194, C8orf33, RAB10, KIF3C, GPR20, ZNF16, RTN4, GSDMC, ABCC3, CCDC85A, ENPP2, ANXA13, HAAO, OXER1, MTA3, WFIKKN2, TOB1, TOB1-AS1, XYLT2, WASHC5, IMMT, VRK2,
COLEC10, FAM228A, LOC284080, LINC01300, DYNC2LI1, RETSAT, PROKR1, MIR1301, EIF3H, HOXB7, EEF1D, ZHX2, MFSD2B, WDCP, DPYSL4, LOC388942, KCNG3, LINC02898, SLC3A1, PKDCC, FRMPD4, PYCR3, MATN3, PPM1B, ARHGAP39,
TMED10P1, ZNF252P, ZNF252P-AS1, DENND3, TONSL, MAL2, KCNK9, SIX3, LINC01121, SIX2, MED30, ABCG5, ITGA3, DTNB, POMC

Gene list: M059K
disease: malignant glioblastoma; glioma (Cell Line Ontology, CLO_0007446)
